Disease: hereditary spastic paraplegia 52
Species: Xenopus tropicalis
Database: Alliance of Genome Resources disease annotations
Description: A hereditary spastic paraplegia that has material basis in mutation in the AP4S1 gene on chromosome 14q12.
Identifier: DOID:0110804
Synonyms: autosomal recessive spastic paraplegia 52; Cerebral Palsy, Spastic Quadriplegic, 6; CPSQ6; SPG52
Parent terms: is a autosomal recessive disease; is a spastic quadriplegic cerebral palsy; is a hereditary spastic paraplegia
Evidence codes: IEA electronic annotation

Associated genes (1):
- ap4s1 (adaptor related protein complex 4, sigma 1 subunit): implicated via orthology, IEA based on AP4S1 (Hsa), ap4s1 (Dre)
